# cellular response to lectin (GO:1990858)

Organism: Homo sapiens
Source: miEAA, GO Annotations indirect mature

microRNAs (100):
hsa-let-7a-5p hsa-let-7b-5p hsa-let-7c-5p hsa-let-7d-5p hsa-let-7e-5p hsa-let-7f-5p hsa-let-7g-5p hsa-let-7i-5p hsa-miR-1224-3p hsa-miR-1249-3p hsa-miR-1249-5p hsa-miR-1288-5p hsa-miR-1294 hsa-miR-1343-3p hsa-miR-1468-5p hsa-miR-149-3p hsa-miR-181b-2-3p hsa-miR-181b-3p hsa-miR-1976 hsa-miR-202-3p hsa-miR-203a-3p hsa-miR-23a-5p hsa-miR-23b-5p hsa-miR-3074-5p hsa-miR-3126-5p
hsa-miR-3179 hsa-miR-3182 hsa-miR-3194-5p hsa-miR-3199 hsa-miR-3202 hsa-miR-331-3p hsa-miR-335-5p hsa-miR-342-5p hsa-miR-365a-5p hsa-miR-365b-5p hsa-miR-3674 hsa-miR-383-5p hsa-miR-425-3p hsa-miR-4279 hsa-miR-4420 hsa-miR-4452 hsa-miR-4458 hsa-miR-4476 hsa-miR-4500 hsa-miR-4643 hsa-miR-4651 hsa-miR-4664-5p hsa-miR-4676-5p hsa-miR-4680-3p hsa-miR-4703-3p
hsa-miR-4710 hsa-miR-4717-3p hsa-miR-4722-3p hsa-miR-4728-5p hsa-miR-4740-3p hsa-miR-4766-5p hsa-miR-4802-3p hsa-miR-486-3p hsa-miR-498-5p hsa-miR-504-5p hsa-miR-5190 hsa-miR-532-5p hsa-miR-542-3p hsa-miR-5589-3p hsa-miR-5683 hsa-miR-575 hsa-miR-608 hsa-miR-615-3p hsa-miR-642a-3p hsa-miR-642b-3p hsa-miR-6717-5p hsa-miR-6726-3p hsa-miR-6727-3p hsa-miR-6732-3p hsa-miR-6737-5p
hsa-miR-6742-3p hsa-miR-6746-5p hsa-miR-6747-3p hsa-miR-6747-5p hsa-miR-6771-5p hsa-miR-6778-3p hsa-miR-6783-3p hsa-miR-6785-5p hsa-miR-6797-5p hsa-miR-6812-5p hsa-miR-6819-5p hsa-miR-6852-5p hsa-miR-6858-3p hsa-miR-6875-3p hsa-miR-6875-5p hsa-miR-6876-5p hsa-miR-6883-5p hsa-miR-6890-5p hsa-miR-7152-5p hsa-miR-8052 hsa-miR-8053 hsa-miR-8065 hsa-miR-939-3p hsa-miR-98-5p hsa-miR-99b-3p
